Organism: Rattus norvegicus
Source: Alliance of Genome Resources disease annotations
Evidence codes: IEA electronic annotation

Associated genes (1):
- D2hgdh (D-2-hydroxyglutarate dehydrogenase): implicated via orthology, IEA based on D2HGDH (Hsa)

Disease: D-2-hydroxyglutaric aciduria 1
A D-2-hydroxyglutaric aciduria that has material basis in homozygous or compound heterozygous mutation in D2HGDH on 2q37.3.
Identifier: DOID:0111351
Synonyms: D2HGA1; D2HGDH-RELATED CONDITION
Parent terms: is a D-2-hydroxyglutaric aciduria; is a autosomal recessive disease
